GO0032922 circadian regulation of gene expression
Mus musculus, miEAA, miRWalk GO mature

microRNAs (12):
mmu-miR-9-5p, mmu-miR-181a-5p, mmu-let-7b-5p, mmu-miR-124-3p, mmu-miR-324-3p, mmu-miR-7b-5p, mmu-miR-340-5p, mmu-miR-425-5p, mmu-miR-15a-5p, mmu-miR-19b-3p, mmu-miR-122-5p, mmu-let-7d-5p
